Organism: Homo sapiens
Source: Probes & Drugs

Targets (4):
- CDK6 (cyclin dependent kinase 6): inhibitor; biochemical pActivity 5.73
- GRK2 (G protein-coupled receptor kinase 2): inhibitor; biochemical pActivity 5.86
- GSK3A (glycogen synthase kinase 3 alpha): biochemical pActivity 6.28
- GSK3B (glycogen synthase kinase 3 beta): biochemical pActivity 6.28

Compound: SB-517389
